Compound: ASP4132
Species: Homo sapiens
Database: Probes & Drugs

Targets (8):
- PRKAG2 (protein kinase AMP-activated non-catalytic subunit gamma 2): biochemical pActivity 7.75; cellular pActivity 7.75
- PRKAG3 (protein kinase AMP-activated non-catalytic subunit gamma 3): biochemical pActivity 7.75; cellular pActivity 7.75
- PRKAB2 (protein kinase AMP-activated non-catalytic subunit beta 2): biochemical pActivity 7.75; cellular pActivity 7.75
- PRKAA2 (protein kinase AMP-activated catalytic subunit alpha 2): biochemical pActivity 7.75; cellular pActivity 7.75
- PRKAG1 (protein kinase AMP-activated non-catalytic subunit gamma 1): biochemical pActivity 7.75; cellular pActivity 7.75
- PRKAB1 (protein kinase AMP-activated non-catalytic subunit beta 1): biochemical pActivity 7.75; cellular pActivity 7.75
- PRKAA1 (protein kinase AMP-activated catalytic subunit alpha 1): biochemical pActivity 7.75; cellular pActivity 7.75
- PIK3CA (phosphatidylinositol-4,5-bisphosphate 3-kinase catalytic subunit alpha): biochemical pActivity 7.65; cellular pActivity 7.65
